Organism: Homo sapiens
Source: Orphanet rare diseases and associated genes

Associated genes (1):
- IARS2 (isoleucyl-tRNA synthetase 2, mitochondrial): disease-causing germline mutation(s), PMID:39169373

Disease: Leigh syndrome
A progressive neurological disease defined by specific neuropathological features associating brainstem and basal ganglia lesions.
Identifier: ORPHA:506
Parent terms: is a Mitochondrial oxidative phosphorylation disorder due to nuclear DNA anomalies; is a Neurometabolic disease; is a Mitochondrial disease with peripheral neuropathy; is a Mitochondrial disease with epilepsy; is a Supranuclear eye movement disorder
